GO term: positive regulation of Arp2/3 complex-mediated actin nucleation
Species: Rattus norvegicus
Database: Gene Ontology annotations
Description: Any process that activates or increases the frequency, rate or extent of Arp2/3 complex-mediated actin nucleation.
Identifier: GO:2000601
Synonyms: positive regulation of actin filament branch nucleation; positive regulation of branched actin filament nucleation
Parent terms: is a regulation of Arp2/3 complex-mediated actin nucleation; is a positive regulation of actin nucleation
Regulates: positively regulates Arp2/3 complex-mediated actin nucleation
Aspect: biological process
Evidence codes: IBA biological aspect of ancestor; IEA electronic annotation; ISO sequence orthology

Genes annotated directly (3):
- Wasf3 (WASP family member 3): involved in, IBA
- Wasf1 (WASP family member 1): involved in, IBA; IEA; ISO
- Brk1 (BRICK1 subunit of SCAR/WAVE actin nucleating complex): involved in, IEA; ISO

Genes annotated directly: involved in, ISO (4):
Abi2, Nckap1, Fchsd2, Cyfip1
